Organism: Mus musculus
Source: miEAA, NPInter mature

microRNAs (3):
mmu-miR-883b-3p, mmu-miR-7b-5p, mmu-miR-879-3p

microRNA set: Impdh1
